Structure: crop
Species: Drosophila melanogaster
Database: Alliance of Genome Resources curated wild-type expression
Description: Pedunculate sac evaginating from the adult foregut just before it meets the midgut. It is a bi-lobed structure capable of considerable extension, whose function is the storage of ingested liquid food.
Identifier: FBbt:00003133
Synonyms: pedunculate crop
Parent terms: is a diverticulum of gut; part of adult foregut
Child terms with annotated genes: adult crop circular muscle cell (1)

Genes expressed here (20):
- alphaTub84B (alpha-Tubulin at 84B): (adult stage, in situ reporter) PMID:8065369
- AstA-R2 (Allatostatin A receptor 2): (adult stage, immunohistochemistry) PMID:18972134
- AstC (Allatostatin C): (adult stage, immunohistochemistry) PMID:11897395
- Dh31-R (Diuretic hormone 31 Receptor): (adult stage, immunohistochemistry) PMID:18972134
- drd (drop dead): (pharate adult stage, immunohistochemistry) PMID:22010830
- dsx (doublesex): (adult stage, in situ reporter) PMID:20454565
- how (held out wings): (adult stage, in situ reporter) PMID:9171057
- Lgr3 (Leucine-rich repeat-containing G protein-coupled receptor 3): (adult stage, RT-PCR) PMID:25064813
- Lgr4 (Leucine-rich repeat-containing G protein-coupled receptor 4): (adult stage, RT-PCR) PMID:25064813
- Mcr (Macroglobulin complement-related): (adult stage, RNA in situ) PMID:21063077
- Ms (Myosuppressin): (adult stage, immunohistochemistry) PMID:11897395; (adult stage, immunohistochemistry) PMID:18972134
- MsR1 (Myosuppressin receptor 1): (adult stage, immunohistochemistry) PMID:18972134
- MsR2 (Myosuppressin receptor 2): (adult stage, immunohistochemistry) PMID:18972134
- MsrA (Methionine sulfoxide reductase A): (adult stage, transcript expression) PMID:1295740
- NPFR (Neuropeptide F receptor): (adult stage, immunohistochemistry) PMID:18972134
- Pdfr (Pigment-dispersing factor receptor): (adult stage, immunohistochemistry) PMID:18972134
- sNPF-R (short neuropeptide F receptor): (adult stage, immunohistochemistry) PMID:18972134
- Tep2 (Thioester-containing protein 2): (adult stage, RNA in situ) PMID:21063077
- Tep3 (Thioester-containing protein 3): (adult stage, RNA in situ) PMID:21063077
- Tep4 (Thioester-containing protein 4): (adult stage, RNA in situ) PMID:21063077

Further genes annotated to more specific terms (1):
- hry (hairy)
